# BRCT domain

Organism: Saccharomyces cerevisiae
Source: YeastEnrichr library InterPro Domains 2019
Set type: genes whose proteins contain a domain or belong to a family

Genes (10):
CHS5, DNL4, DPB11, FCP1, NOP7, RAD9, RAP1, REV1, RFC1, RTT107
